Organism: Homo sapiens
Source: Harmonizome dataset GO Biological Process Annotations 2015
Set type: biological process

Genes (11):
- CBLB (Cbl proto-oncogene B)
- CD3E (CD3 epsilon subunit of T-cell receptor complex)
- CD86 (CD86 molecule)
- CLC (Charcot-Leyden crystal galectin)
- FOXJ1 (forkhead box J1)
- FOXP3 (forkhead box P3)
- HLA-G (major histocompatibility complex, class I, G)
- IDO1 (indoleamine 2,3-dioxygenase 1)
- IRAK3 (interleukin 1 receptor associated kinase 3)
- ITCH (itchy E3 ubiquitin protein ligase)
- TGFBR2 (transforming growth factor beta receptor 2)

Gene list: regulation of tolerance induction
Any process that modulates the frequency, rate, or extent of tolerance induction. (Gene Ontology, GO_0002643)
Link: http://amigo.geneontology.org/amigo/term/GO:0002643
